purine ribonucleotide biosynthetic process
Xenopus laevis, Gene Ontology annotations

The chemical reactions and pathways resulting in the formation of a purine ribonucleotide, a compound consisting of ribonucleoside (a purine base linked to a ribose sugar) esterified with a phosphate group at either the 3' or 5'-hydroxyl group of the sugar.

Identifier: GO:0009152
Synonyms: purine ribonucleotide anabolism; purine ribonucleotide biosynthesis; purine ribonucleotide formation; purine ribonucleotide synthesis
Parent terms: is a purine nucleotide biosynthetic process; is a purine ribonucleotide metabolic process; is a ribonucleotide biosynthetic process
Child terms with annotated genes: AMP biosynthetic process (6); cAMP biosynthetic process (10); ADP biosynthetic process (8); GMP biosynthetic process (5); cGMP biosynthetic process (3); GTP biosynthetic process (12); IMP biosynthetic process (16); ATP biosynthetic process (21); 3'-phosphoadenosine 5'-phosphosulfate biosynthetic process (2); purine ribonucleotide salvage (8)
Aspect: biological process
Evidence codes: IEA electronic annotation

Genes annotated directly (1):
- adsl.L (adenylosuccinate lyase L homeolog): acts upstream of or within, IEA

Further genes annotated to more specific terms (81):
- adcy1.L (adenylate cyclase 1 (brain) L homeolog)
- adcy3.L (adenylate cyclase 3 L homeolog)
- adcy4.L (adenylate cyclase 4 L homeolog)
- adcy5.S (adenylate cyclase 5 S homeolog)
- adcy6.L (adenylate cyclase 6 L homeolog)
- adcy6.S (adenylate cyclase 6 S homeolog)
- adcy7.L (adenylate cyclase 7 L homeolog)
- adcy8.L (adenylate cyclase 8 (brain) L homeolog)
- adcy8.S (adenylate cyclase 8 (brain) S homeolog)
- adcy9.L (adenylate cyclase 9 L homeolog)
- adk.S (adenosine kinase S homeolog)
- adss1.L (adenylosuccinate synthase 1 L homeolog)
- adss1.S (adenylosuccinate synthase 1 S homeolog)
- adss2.L (adenylosuccinate synthase 2 L homeolog)
- ak1.L (adenylate kinase 1 L homeolog)
- ak1.S (adenylate kinase 1 S homeolog)
- ak2.L (adenylate kinase 2 L homeolog)
- ak2.S (adenylate kinase 2 S homeolog)
- ak3.L (adenylate kinase 3 L homeolog)
- ak3.S (adenylate kinase 3 S homeolog)
- ak4.L (adenylate kinase 4 L homeolog)
- ak4.S (adenylate kinase 4 S homeolog)
- ampd1.L (adenosine monophosphate deaminase 1 L homeolog)
- ampd1.S (adenosine monophosphate deaminase 1 S homeolog)
- ampd2.S (adenosine monophosphate deaminase 2 S homeolog)
- ampd3.S (adenosine monophosphate deaminase 3 S homeolog)
- aprt.L (adenine phosphoribosyltransferase L homeolog)
- atic.L (5-aminoimidazole-4-carboxamide ribonucleotide formyltransferase/IMP cyclohydrolase L homeolog)
- atic.S (5-aminoimidazole-4-carboxamide ribonucleotide formyltransferase/IMP cyclohydrolase S homeolog)
- atp5f1a.L (ATP synthase F1 subunit alpha L homeolog)
- atp5f1a.S (ATP synthase F1 subunit alpha S homeolog)
- atp5f1b.L (ATP synthase F1 subunit beta L homeolog)
- atp5f1b.S (ATP synthase F1 subunit beta S homeolog)
- atp5f1c.L (ATP synthase F1 subunit gamma L homeolog)
- atp5f1c.S (ATP synthase F1 subunit gamma S homeolog)
- atp5f1d.L (ATP synthase F1 subunit delta L homeolog)
- atp5f1d.S (ATP synthase F1 subunit delta S homeolog)
- atp5mc2.L (ATP synthase membrane subunit c locus 2 L homeolog)
- atp5mc2.S (ATP synthase membrane subunit c locus 2 S homeolog)
- atp5mc3.L (ATP synthase membrane subunit c locus 3 L homeolog)
- atp5mc3.S (ATP synthase membrane subunit c locus 3 S homeolog)
- atp5mg.L (ATP synthase membrane subunit g L homeolog)
- atp5pb.L (ATP synthase peripheral stalk-membrane subunit b L homeolog)
- atp5pb.S (ATP synthase peripheral stalk-membrane subunit b S homeolog)
- atp5pd.L (ATP synthase peripheral stalk subunit d L homeolog)
- atp5pd.S (ATP synthase peripheral stalk subunit d S homeolog)
- atp5pf.L (ATP synthase peripheral stalk subunit F6 L homeolog)
- atp5pf.S (ATP synthase peripheral stalk subunit F6 S homeolog)
- atp5po.L (ATP synthase peripheral stalk subunit OSCP L homeolog)
- atp5po.S (ATP synthase peripheral stalk subunit OSCP S homeolog)
- gart.L (phosphoribosylglycinamide formyltransferase, phosphoribosylglycinamide synthetase, phosphoribosylaminoimidazole synthetase L homeolog)
- gmps.L (guanine monophosphate synthase L homeolog)
- gmps.S (guanine monophosphate synthase S homeolog)
- gucy1a2.S (guanylate cyclase 1, soluble, alpha 2 S homeolog)
- gucy1b1.S (guanylate cyclase 1 soluble subunit beta 1 S homeolog)
- gucy2d.S (guanylate cyclase 2D, membrane (retina-specific) S homeolog)
- hprt1.L (hypoxanthine phosphoribosyltransferase 1 L homeolog)
- hprt1.S (hypoxanthine phosphoribosyltransferase 1 S homeolog)
- impdh1.L (inosine monophosphate dehydrogenase 1 L homeolog)
- impdh2.L (IMP (inosine 5'-monophosphate) dehydrogenase 2 L homeolog)
- impdh2.S (IMP (inosine 5'-monophosphate) dehydrogenase 2 S homeolog)
- nme2.L (NME/NM23 nucleoside diphosphate kinase 2 L homeolog)
- nme2.S (NME/NM23 nucleoside diphosphate kinase 2 S homeolog)
- nme3.L (NME/NM23 nucleoside diphosphate kinase 3 L homeolog)
- nme3.S (NME/NM23 nucleoside diphosphate kinase 3 S homeolog)
- nme4.L (NME/NM23 nucleoside diphosphate kinase 4 L homeolog)
- nme4.S (NME/NM23 nucleoside diphosphate kinase 4 S homeolog)
- nme5.L (NME/NM23 family member 5 L homeolog)
- nme6.L (NME/NM23 nucleoside diphosphate kinase 6 L homeolog)
- nme6.S (NME/NM23 nucleoside diphosphate kinase 6 S homeolog)
- nme7.L (NME/NM23 family member 7 L homeolog)
- nme7.S (NME/NM23 family member 7 S homeolog)
- nme9.L (NME/NM23 family member 9 L homeolog)
- paics.2.L (phosphoribosylaminoimidazole carboxylase, phosphoribosylaminoimidazole succinocarboxamide synthetase, gene 2 L homeolog)
- paics.L (phosphoribosylaminoimidazole carboxylase and phosphoribosylaminoimidazolesuccinocarboxamide synthase L homeolog)
- paics.S (phosphoribosylaminoimidazole carboxylase and phosphoribosylaminoimidazolesuccinocarboxamide synthase S homeolog)
- papss1.L (3'-phosphoadenosine 5'-phosphosulfate synthase 1 L homeolog)
- papss2.S (3'-phosphoadenosine 5'-phosphosulfate synthase 2 S homeolog)
- pfas.S (phosphoribosylformylglycinamidine synthase S homeolog)
- ppat.L (phosphoribosyl pyrophosphate amidotransferase L homeolog)
- ppat.S (phosphoribosyl pyrophosphate amidotransferase S homeolog)
